GO term: negative regulation of reactive oxygen species metabolic process
Species: Rattus norvegicus
Database: Gene Ontology annotations
Description: Any process that stops, prevents or reduces the frequency, rate or extent of reactive oxygen species metabolic process.
Identifier: GO:2000378
Synonyms: negative regulation of reactive oxygen species metabolism; negative regulation of ROS metabolic process
Parent terms: is a negative regulation of metabolic process; is a regulation of reactive oxygen species metabolic process
Regulates: negatively regulates reactive oxygen species metabolic process
Child terms with annotated genes: negative regulation of hydrogen peroxide metabolic process (9); negative regulation of superoxide anion generation (4); negative regulation of reactive oxygen species biosynthetic process (31)
Aspect: biological process
Evidence codes: IDA direct assay; IEA electronic annotation; IMP mutant phenotype; ISO sequence orthology; ISS sequence or structural similarity

Genes annotated directly (12):
- Sirt2 (sirtuin 2): involved in, ISS; ISO
- Esr2 (estrogen receptor 2): involved in, IMP PMID:23608653
- Tfap2a (transcription factor AP-2 alpha): involved in, ISS; ISO
- Tp53 (tumor protein p53): acts upstream of or within, ISO
- Tigar (TP53 induced glycolysis regulatory phosphatase): acts upstream of or within, ISO
- Plin5 (perilipin 5): involved in, ISS; IEA; ISO
- Cryab (crystallin, alpha B): involved in, IDA PMID:15358243
- Bcr (BCR activator of RhoGEF and GTPase): acts upstream of or within, ISO
- G6pd (glucose-6-phosphate dehydrogenase): involved in, IMP PMID:24190878
- Sirt3 (sirtuin 3): involved in, IMP PMID:23397292
- Prkn (parkin RBR E3 ubiquitin protein ligase): involved in, ISS; IEA; ISO
- Mir675 (microRNA 675): acts upstream of, ISO

Genes annotated directly: involved in, IEA; ISO (4):
Hk2, Sirt5, Pink1, Map3k7

Genes annotated directly: involved in, ISO (6):
- Birc3 (baculoviral IAP repeat-containing 3)
- Brca1 (BRCA1, DNA repair associated)
- Mmp3 (matrix metallopeptidase 3)
- Mycn (MYCN proto-oncogene, bHLH transcription factor)
- Pax2 (paired box 2)
- Vdac1 (voltage-dependent anion channel 1)

Further genes annotated to more specific terms (37):
- Mir181a-1 (microRNA 181a-1)
- Cflar (CASP8 and FADD-like apoptosis regulator)
- Cycs (cytochrome c, somatic)
- Mfn2 (mitofusin 2)
- Abcd2 (ATP binding cassette subfamily D member 2)
- Crp (C-reactive protein)
- Hbp1 (HMG-box transcription factor 1)
- Mpv17l (MPV17 mitochondrial inner membrane protein like)
- Stat3 (signal transducer and activator of transcription 3)
- Eef1a1 (eukaryotic translation elongation factor 1 alpha 1)
- Mir140 (microRNA 140)
- Akt1 (AKT serine/threonine kinase 1)
- Park7 (Parkinsonism associated deglycase)
- Fyn (FYN proto-oncogene, Src family tyrosine kinase)
- Hp (haptoglobin)
- Mt3 (metallothionein 3)
- Sirt1 (sirtuin 1)
- Mir181a2 (microRNA 181a-2)
- Abcb7 (ATP binding cassette subfamily B member 7)
- Pon3 (paraoxonase 3)
- Hif1a (hypoxia inducible factor 1 subunit alpha)
- Abcd1 (ATP binding cassette subfamily D member 1)
- Mir21 (microRNA 21)
- Prl (prolactin)
- Rhoa (ras homolog family member A)
- Acp5 (acid phosphatase 5, tartrate resistant)
- Ctns (cystinosin, lysosomal cystine transporter)
- Ptgr1 (prostaglandin reductase 1)
- Smarca4 (SWI/SNF related BAF chromatin remodeling complex subunit ATPase 4)
- Ndufc2 (NADH:ubiquinone oxidoreductase subunit C2)
- Adcy10 (adenylate cyclase 10)
- Coxfa4l2 (cytochrome c oxidase hypoxia associated subunit FA4L2)
- Ins2 (insulin 2)
- Ca3 (carbonic anhydrase 3)
- Hspd1 (heat shock protein family D (Hsp60) member 1)
- Hdac6 (histone deacetylase 6)
- Ppara (peroxisome proliferator activated receptor alpha)
